Primary Hypersomnia
Homo sapiens, Harmonizome dataset DisGeNET Gene-Disease Associations

Link: https://www.disgenet.org/browser/0/1/0/C0033138
Set type: disease
Association: gene-disease associations curated from genetic association studies
Measurement: genetic association by data aggregation from genome-wide association and other genetic association studies

Genes (7):
CDH18, CDH24, CLOCK, HCRT, HLA-DQB1, PSG5, REM1
